Organism: Rattus norvegicus
Source: Reactome, Enrichment Map gene sets
Note: members projected from human orthologs

Genes (21):
- Actn2 (actinin alpha 2)
- Calm3 (calmodulin 3)
- Camk2a (calcium/calmodulin-dependent protein kinase II alpha)
- Camk2b (calcium/calmodulin-dependent protein kinase II beta)
- Camk2d (calcium/calmodulin-dependent protein kinase II delta)
- Camk2g (calcium/calmodulin-dependent protein kinase II gamma)
- Dlg1 (discs large MAGUK scaffold protein 1)
- Dlg2 (discs large MAGUK scaffold protein 2)
- Dlg3 (discs large MAGUK scaffold protein 3)
- Dlg4 (discs large MAGUK scaffold protein 4)
- Gria1 (glutamate ionotropic receptor AMPA type subunit 1)
- Gria2 (glutamate ionotropic receptor AMPA type subunit 2)
- Gria3 (glutamate ionotropic receptor AMPA type subunit 3)
- Gria4 (glutamate ionotropic receptor AMPA type subunit 4)
- Grin1 (glutamate ionotropic receptor NMDA type subunit 1)
- Grin2a (glutamate ionotropic receptor NMDA type subunit 2A)
- Grin2b (glutamate ionotropic receptor NMDA type subunit 2B)
- Grin2c (glutamate ionotropic receptor NMDA type subunit 2C)
- Grin2d (glutamate ionotropic receptor NMDA type subunit 2D)
- Lrrc7 (leucine rich repeat containing 7)
- Nefl (neurofilament light chain)

Pathway: Unblocking of NMDA receptors, glutamate binding and activation
Identifier: R-RNO-438066.1
